RNA uridylyltransferase activity
Macaca mulatta, Gene Ontology annotations

Catalysis of the reaction: UTP + RNA(n) = diphosphate + RNA(n+1).

Identifier: GO:0050265
Synonyms: poly(U) polymerase activity; polynucleotide uridylyltransferase activity; UTP:RNA uridylyltransferase activity
Parent terms: is a uridylyltransferase activity; is a catalytic activity, acting on RNA
Aspect: molecular function
Evidence codes: IBA biological aspect of ancestor; IEA electronic annotation

Genes annotated directly (3):
- TUT1 (terminal uridylyl transferase 1, U6 snRNA-specific): enables, IBA; IEA
- TUT4 (terminal uridylyl transferase 4): enables, IEA; IBA
- TUT7 (terminal uridylyl transferase 7): enables, IEA; IBA
